SEPHS1
Homo sapiens, miEAA, miRTarBase mature

microRNAs (69):
hsa-miR-1227-3p, hsa-miR-1228-3p, hsa-miR-193b-3p, hsa-miR-218-5p, hsa-miR-221-3p, hsa-miR-24-3p, hsa-miR-3064-5p, hsa-miR-3122, hsa-miR-3197, hsa-miR-342-3p, hsa-miR-34b-3p, hsa-miR-3665, hsa-miR-3672, hsa-miR-383-3p, hsa-miR-3913-5p, hsa-miR-3924, hsa-miR-3929, hsa-miR-3976, hsa-miR-4284, hsa-miR-4446-5p, hsa-miR-4464, hsa-miR-4478, hsa-miR-4484, hsa-miR-4485-5p, hsa-miR-450a-1-3p,
hsa-miR-455-5p, hsa-miR-4649-3p, hsa-miR-4659a-5p, hsa-miR-4659b-5p, hsa-miR-4666a-5p, hsa-miR-4679, hsa-miR-4748, hsa-miR-4793-3p, hsa-miR-484, hsa-miR-485-5p, hsa-miR-508-5p, hsa-miR-5087, hsa-miR-5580-3p, hsa-miR-5690, hsa-miR-615-3p, hsa-miR-627-5p, hsa-miR-6504-5p, hsa-miR-6512-3p, hsa-miR-6513-5p, hsa-miR-653-3p, hsa-miR-653-5p, hsa-miR-657, hsa-miR-665, hsa-miR-6720-5p, hsa-miR-6746-5p,
hsa-miR-6758-5p, hsa-miR-6765-5p, hsa-miR-6771-5p, hsa-miR-6849-3p, hsa-miR-6856-5p, hsa-miR-6864-3p, hsa-miR-6878-5p, hsa-miR-6884-5p, hsa-miR-6885-3p, hsa-miR-7160-5p, hsa-miR-766-3p, hsa-miR-7703, hsa-miR-7977, hsa-miR-8068, hsa-miR-8081, hsa-miR-873-3p, hsa-miR-887-5p, hsa-miR-924, hsa-miR-937-5p
